GO term: glycerol-3-phosphate catabolic process
Species: Xenopus tropicalis
Database: Gene Ontology annotations
Description: The chemical reactions and pathways resulting in the breakdown of glycerol-3-phosphate, a phosphoric monoester of glycerol.
Identifier: GO:0046168
Synonyms: glycerol-3-phosphate breakdown; glycerol-3-phosphate catabolism; glycerol-3-phosphate degradation
Parent terms: is a glycerol-3-phosphate metabolic process; is a organophosphate catabolic process; is a carbohydrate derivative catabolic process
Aspect: biological process
Evidence codes: IEA electronic annotation

Genes annotated directly (3):
- gpd1 (glycerol-3-phosphate dehydrogenase 1): acts upstream of or within, IEA
- LOC101732858 (glycerol-3-phosphate dehydrogenase [NAD(+)], cytoplasmic): acts upstream of or within, IEA
- gpd1l (glycerol-3-phosphate dehydrogenase 1 like): acts upstream of or within, IEA
